Organism: Homo sapiens
Source: Enrichr library DisGeNET
Set type: genes associated with a disease
Resource: https://www.disgenet.org

Genes (30):
PTGS2 ASPH IL1RN VEGFA CD44 MRC1 ERBB3 PIK3CA MSH2 PIK3CB MIR21 PIK3CG IL6 BCL2 PIK3CD IL1B CDX2 MLH1 KRAS MIR29A AKT1 PEBP1 MIR126 STAT3 ALCAM
GUCY2C RET MMP2 MACC1 MAP7

Gene set: Stage II Colon Cancer
